GO term: mitochondrial translational initiation
Species: Danio rerio
Database: Gene Ontology annotations
Description: The process preceding formation of the peptide bond between the first two amino acids of a protein in a mitochondrion. This includes the formation of a complex of the ribosome, mRNA, and an initiation complex that contains the first aminoacyl-tRNA.
Identifier: GO:0070124
Synonyms: mitochondrial translation initiation
Parent terms: is a translational initiation; part of mitochondrial translation
Aspect: biological process
Evidence codes: IBA biological aspect of ancestor

Genes annotated directly (1):
- mtif3 (mitochondrial translational initiation factor 3): involved in, IBA
